# succinate-CoA ligase complex

Organism: Candida albicans SC5314
Source: Gene Ontology annotations
Aspect: cellular component
Evidence codes: IBA biological aspect of ancestor

A heterodimeric enzyme complex, usually composed of an alpha and beta chain. Functions in the TCA cycle, hydrolyzing succinyl-CoA into succinate and CoA, thereby forming ATP or GTP.

Genes annotated directly (1):
- LSC2 (succinate--CoA ligase (GDP-forming) subunit beta): part of, IBA

Further genes annotated to more specific terms (1):
LSC1

Identifier: GO:0042709
Parent terms: is a tricarboxylic acid cycle heteromeric enzyme complex
Child terms with annotated genes: succinate-CoA ligase complex (ADP-forming) (1)
